Organism: Homo sapiens
Source: DSigDB
Evidence: approved drug, ChEMBL activity

Targets (2):
- IDH1 (isocitrate dehydrogenase (NADP(+)) 1): Potency 18356.4 nM
- KCNH2 (potassium voltage-gated channel subfamily H member 2): Potency 398.1 nM

Compound: Loperamide hydrochloride
